microRNA set: Chromosome 13
Species: Homo sapiens
Database: miEAA, miRBase Chromosomes precursor

microRNAs (40):
hsa-mir-548as, hsa-mir-2681, hsa-mir-548ar, hsa-mir-5007, hsa-mir-1297, hsa-mir-20a, hsa-mir-19a, hsa-mir-17, hsa-mir-622, hsa-mir-2276, hsa-mir-3170, hsa-mir-15a, hsa-mir-1267, hsa-mir-4306, hsa-mir-19b-1, hsa-mir-8079, hsa-mir-92a-1, hsa-mir-4705, hsa-mir-8073, hsa-mir-5006, hsa-mir-8075, hsa-mir-320d-1, hsa-mir-623, hsa-mir-621, hsa-mir-4305,
hsa-mir-5693, hsa-mir-4502, hsa-mir-3665, hsa-mir-548x-2, hsa-mir-3168, hsa-mir-4501, hsa-mir-759, hsa-mir-4500, hsa-mir-4703, hsa-mir-16-1, hsa-mir-4499, hsa-mir-4704, hsa-mir-18a, hsa-mir-3613, hsa-mir-3169
